# negative regulation of T cell receptor signaling pathway

Organism: Xenopus laevis
Source: Gene Ontology annotations
Aspect: biological process
Evidence codes: IEA electronic annotation; ISS sequence or structural similarity

Any process that stops, prevents, or reduces the frequency, rate or extent of signaling pathways initiated by the cross-linking of an antigen receptor on a T cell.

Genes annotated directly (5):
- cblb.S (Cbl proto-oncogene B, E3 ubiquitin protein ligase S homeolog): acts upstream of or within, ISS
- cblb.L (Cbl proto-oncogene B, E3 ubiquitin protein ligase L homeolog): acts upstream of or within, ISS
- dusp22.S (dual specificity phosphatase 22 S homeolog): acts upstream of or within, IEA
- dusp22a.L (dual specificity protein phosphatase 22-A L homeolog): acts upstream of or within, IEA
- dusp22.L (dual specificity phosphatase 22 L homeolog): acts upstream of or within, IEA

Identifier: GO:0050860
Synonyms: down regulation of T cell receptor signaling pathway; down-regulation of T cell receptor signaling pathway; downregulation of T cell receptor signaling pathway; negative regulation of T cell receptor signalling pathway; negative regulation of T lymphocyte receptor signaling pathway; negative regulation of T lymphocyte receptor signalling pathway
Parent terms: is a regulation of T cell receptor signaling pathway; is a negative regulation of antigen receptor-mediated signaling pathway
Regulates: negatively regulates T cell receptor signaling pathway
